microRNA set: positive regulation of locomotion
Species: Mus musculus
Database: miEAA, miRPathDB GO Biological process mature

microRNAs (3):
mmu-miR-142a-5p, mmu-miR-2861, mmu-miR-125b-2-3p
